rRNA methylation
Arabidopsis thaliana, Gene Ontology annotations

The posttranscriptional addition of methyl groups to specific residues in an rRNA molecule.

Identifier: GO:0031167
Parent terms: is a rRNA modification; is a RNA methylation
Child terms with annotated genes: rRNA base methylation (23)
Aspect: biological process
Evidence codes: IBA biological aspect of ancestor; IEA electronic annotation

Genes annotated directly (3):
- AT2G19870 (tRNA/rRNA methyltransferase (SpoU) family protein): involved in, IEA
- AT4G25730 (FtsJ-like methyltransferase family protein): involved in, IEA; IBA
- AT3G28460 (methyltransferase): involved in, IEA

Genes annotated directly: involved in, IBA (7):
AT5G13830, AT5G52490, DIM1A, DIM1B, FIB1, FIB2, PFC1

Further genes annotated to more specific terms (22):
AT1G06560, AT1G54310, AT1G55790, AT1G55800, AT1G55803, AT1G60230, AT2G11045, AT2G39670, AT3G19630, AT3G57000, AT4G26485, AT4G26600, AT5G10620, AT5G10910, AT5G25030, AT5G26180, AT5G50110, AT5G56060, AT5G56075, AT5G66180, OLI2, RID2
